Organism: Homo sapiens
Source: Enrichr library BioPlex 2017
Set type: proteins that physically interact with the named protein or belong to its complex
Resource: http://bioplex.hms.harvard.edu/

Genes (11):
GMNN, IL20RA, CCNDBP1, TNFRSF9, HEPACAM2, TPCN2, KCTD17, CD83, HAVCR2, VWCE, MRAP2

Gene list: CERK
